Pathway: triamterene pharmacodynamics pathway
Species: Homo sapiens
Database: Rat Genome Database Pathway Ontology annotations
Description: The pathway of triamterene-target interaction and of the biochemical or physiological responses to drug. The drug blocks the epithelial sodium channels and is used in the treatment of hypertension. Genetic variations can cause differences in the response of the organism to the drug.
Identifier: PW:0001792
Parent terms: is a triamterene drug pathway
Evidence codes: EXP inferred from experiment

Genes annotated directly: EXP from SMPDB (34):
- AQP1 (aquaporin 1 (Colton blood group))
- AQP2 (aquaporin 2)
- AQP3 (aquaporin 3 (Gill blood group))
- ATP1A1 (ATPase Na+/K+ transporting subunit alpha 1)
- ATP1A2 (ATPase Na+/K+ transporting subunit alpha 2)
- ATP1A3 (ATPase Na+/K+ transporting subunit alpha 3)
- ATP1A4 (ATPase Na+/K+ transporting subunit alpha 4)
- ATP1B1 (ATPase Na+/K+ transporting subunit beta 1)
- ATP1B2 (ATPase Na+/K+ transporting subunit beta 2)
- ATP1B3 (ATPase Na+/K+ transporting subunit beta 3)
- ATP1B4 (ATPase Na+/K+ transporting family member beta 4)
- CLCNKA (chloride voltage-gated channel Ka)
- FXYD2 (FXYD domain containing ion transport regulator 2)
- NR3C2 (nuclear receptor subfamily 3 group C member 2)
- SCNN1A (sodium channel epithelial 1 subunit alpha)
- SCNN1B (sodium channel epithelial 1 subunit beta)
- SCNN1D (sodium channel epithelial 1 subunit delta)
- SCNN1G (sodium channel epithelial 1 subunit gamma)
- SLC12A1 (solute carrier family 12 member 1)
- SLC12A3 (solute carrier family 12 member 3)
- SLC12A6 (solute carrier family 12 member 6)
- SLC14A2 (solute carrier family 14 member 2)
- SLC1A1 (solute carrier family 1 member 1)
- SLC22A2 (solute carrier family 22 member 2)
- SLC22A6 (solute carrier family 22 member 6)
- SLC38A4 (solute carrier family 38 member 4)
- SLC3A1 (solute carrier family 3 member 1)
- SLC3A2 (solute carrier family 3 member 2)
- SLC6A20 (solute carrier family 6 member 20)
- SLC7A5 (solute carrier family 7 member 5)
- SLC7A6 (solute carrier family 7 member 6)
- SLC7A7 (solute carrier family 7 member 7)
- SLC7A8 (solute carrier family 7 member 8)
- SLC7A9 (solute carrier family 7 member 9)
